Compounds and their targets, DrugCentral
Organism: Bos taurus

acediasulfone: Aldose reductase (AKR1B1; pIC50 4.7; enzyme)
acetazolamide: Carbonic anhydrase (CA2|CA6|CA3|CA4; pIC50 7.8; enzyme)
acetazolamide: Carbonic anhydrase 2 (CA2; pIC50 6.02; enzyme)
acetazolamide: Carbonic anhydrase 3 (CA3; pKi 4.08; enzyme)
acetazolamide: Carbonic anhydrase 4 (CA4; pKi 7.15; enzyme)
acetylsalicylic acid: Prostaglandin G/H synthase 1 (PTGS1; pIC50 6.46; enzyme)
adenosine: cAMP-dependent protein kinase A (PRKAR2A|PRKACA|PRKACB|PRKAR2B; pKi 4.82; kinase)
alfuzosin: Alpha-1A adrenergic receptor (ADRA1A; pKi 7.64; gpcr)
allopurinol: Xanthine dehydrogenase/oxidase (XDH; pKi 6; enzyme)
alprenolol: Beta-2 adrenergic receptor (ADRB2; pIC50 8.53; gpcr)
ambenonium: Acetylcholinesterase (ACHE; pIC50 9.92; enzyme)
aminoglutethimide: Cytochrome P450 11A1 (CYP11A1; pIC50 4.54; enzyme)
amlodipine: Potassium channel subfamily K member 2 (Kcnk2; pIC50 6.37; ion channel)
androstanolone: Progesterone receptor (PGR; pKi 6.788; transcription factor)
angiotensin II: Type-1 angiotensin II receptor (AGTR1; pKd 8.24; gpcr)
apomorphine: D(2) dopamine receptor (DRD2; pKi 6.7; gpcr)
apomorphine: Dopamine receptor (DRD2|DRD1; pIC50 9; gpcr)
argatroban: Cationic trypsin (P00760; pKi 5.54; enzyme)
argatroban: Prothrombin (F2; pKi 8.02; enzyme)
astemizole: Protein farnesyltransferase (FNTA|FNTB; pIC50 8.7; enzyme)
atropine: Muscarinic receptor M1 (Q8WMX0; pKi 9.7; gpcr)
azilsartan medoxomil: Type-1 angiotensin II receptor (AGTR1; pIC50 6.38; gpcr)
beclometasone dipropionate: Progesterone receptor (PGR; pKi 7.57; transcription factor)
betaxolol: Beta-2 adrenergic receptor (ADRB2; pIC50 6.18; gpcr)
bortezomib: Alpha-chymotrypsin (P00766; pKi 5.62; enzyme)
brimonidine: Alpha-1A adrenergic receptor (ADRA1A; pEC50 5.95; gpcr)
brinzolamide: Carbonic anhydrase 4 (CA4; pKi 7.35; enzyme)
bromfenac: Cyclooxygenase (PTGS1|PTGS2; pIC50 7.1; enzyme)
bromocriptine: Cerebral cortex alpha adrenergic receptor (ADRA1A|ADRA2A; pIC50 6.29; gpcr)
budesonide: Progesterone receptor (PGR; pKi 7.569; transcription factor)
bufylline: Adenosine receptor A1 (ADORA1; pKi 5.42; gpcr)
bufylline: Heart phosphodiesterase (PDE3B|PDE1A|PDE1B; pIC50 4.04; enzyme)
bufylline: Uncharacterized protein (PDE3B; pKi 4.11; enzyme)
buspirone: 5-hydroxytryptamine receptor 2A (HTR2A; pKi 6.75; gpcr)
buspirone: Alpha-1A adrenergic receptor (ADRA1A; pIC50 4.8; gpcr)
buspirone: Alpha-2A adrenergic receptor (ADRA2A; pIC50 5; gpcr)
buspirone: D(1A) dopamine receptor (DRD1; pKi 5.21; gpcr)
buspirone: D(2) dopamine receptor (DRD2; pKi 7.36; gpcr)
caffeine: Adenosine receptor A1 (ADORA1; pKi 4.54; gpcr)
calcitriol: Vitamin D3 receptor (VDR; pEC50 10.3; transcription factor)
